Organism: Canis lupus familiaris
Source: Gene Ontology annotations
Aspect: cellular component
Evidence codes: IBA biological aspect of ancestor; IEA electronic annotation

Genes annotated directly (7):
- A0A8I3N2M5: part of, IEA
- A0A8I3PAZ5: part of, IBA
- A0A8I3S4N0: part of, IBA
- ELOB: part of, IEA; IBA
- ELOC: part of, IBA
- EPOP: colocalizes with, IEA
- RPL11 (ribosomal protein L11): part of, IEA

GO term: elongin complex
A transcription elongation factor complex that suppresses RNA polymerase II pausing, and may act by promoting proper alignment of the 3'-end of nascent transcripts with the polymerase catalytic site. Consists of a transcriptionally active Elongin A subunit (about 100 kDa) and two smaller Elongin B (about 18 kDa) and Elongin C (about 15 kDa) subunits.
Identifier: GO:0070449
Synonyms: elongin (SIII) complex; transcription elongation factor SIII complex; transcription factor B (SIII) complex
Parent terms: is a transcription elongation factor complex
